# trachea fibrosis

Organism: Mus musculus
Source: Mouse Genome Informatics, Mammalian Phenotype annotations of single-gene genotypes

invasion of fibrous connective tissue into the trachea, often resulting from inflammation or injury

Genes whose perturbation gives this phenotype (1):
- Plau (plasminogen activator, urokinase): Plau<tm1Mlg>/Plau<tm1Mlg> PMID:20466854

Identifier: MP:0013499
Synonyms: tracheal fibrosis
Parent terms: is a abnormal trachea morphology
